Organism: Homo sapiens
Source: miEAA, miRWalk GO mature

microRNAs (49):
hsa-miR-128-3p, hsa-miR-181c-5p, hsa-miR-181a-5p, hsa-miR-449a, hsa-miR-940, hsa-miR-217-5p, hsa-miR-130b-3p, hsa-miR-10b-5p, hsa-miR-138-5p, hsa-miR-137-3p, hsa-miR-125b-5p, hsa-miR-133a-3p, hsa-let-7b-5p, hsa-miR-20b-5p, hsa-miR-449b-5p, hsa-miR-615-3p, hsa-miR-877-3p, hsa-miR-133b, hsa-miR-215-5p, hsa-miR-124-3p, hsa-miR-181b-5p, hsa-miR-34a-5p, hsa-miR-630, hsa-miR-9-5p, hsa-miR-331-3p,
hsa-miR-191-5p, hsa-miR-1-3p, hsa-miR-132-3p, hsa-miR-335-5p, hsa-let-7c-5p, hsa-miR-193a-5p, hsa-miR-26a-5p, hsa-miR-216a-5p, hsa-miR-346, hsa-miR-199a-5p, hsa-miR-545-3p, hsa-miR-203a-3p, hsa-miR-148b-3p, hsa-miR-27b-3p, hsa-miR-744-5p, hsa-miR-130a-3p, hsa-miR-192-5p, hsa-miR-96-5p, hsa-miR-182-5p, hsa-miR-204-5p, hsa-miR-122-5p, hsa-miR-221-3p, hsa-miR-1226-3p, hsa-miR-369-5p

microRNA set: GO0050872 white fat cell differentiation
